regulation of stress-activated MAPK cascade
Mus musculus, miEAA, miRPathDB GO Biological process mature

microRNAs (6):
mmu-miR-466c-5p, mmu-miR-466o-5p, mmu-miR-1306-5p, mmu-miR-466b-5p, mmu-miR-33-5p, mmu-miR-142a-5p
